# Biosynthesis of unsaturated fatty acids

Organism: Homo sapiens
Source: miEAA, KEGG mature

microRNAs (666):
hsa-let-7b-5p hsa-let-7e-5p hsa-miR-1-3p hsa-miR-100-5p hsa-miR-103b hsa-miR-105-5p hsa-miR-106a-5p hsa-miR-106b-5p hsa-miR-10a-5p hsa-miR-10b-3p hsa-miR-10b-5p hsa-miR-1205 hsa-miR-122-5p hsa-miR-1224-3p hsa-miR-1227-3p hsa-miR-1227-5p hsa-miR-1228-3p hsa-miR-1229-3p hsa-miR-1234-3p hsa-miR-124-3p hsa-miR-1247-3p hsa-miR-1249-5p hsa-miR-1251-3p hsa-miR-1260a hsa-miR-1260b
hsa-miR-1267 hsa-miR-1269a hsa-miR-1269b hsa-miR-1273h-3p hsa-miR-1273h-5p hsa-miR-1275 hsa-miR-128-3p hsa-miR-1283 hsa-miR-1285-3p hsa-miR-1286 hsa-miR-1288-3p hsa-miR-1288-5p hsa-miR-129-1-3p hsa-miR-129-2-3p hsa-miR-129-5p hsa-miR-1292-3p hsa-miR-1293 hsa-miR-1301-5p hsa-miR-1304-3p hsa-miR-1306-5p hsa-miR-1307-3p hsa-miR-130b-3p hsa-miR-132-3p hsa-miR-1321 hsa-miR-1324
hsa-miR-140-3p hsa-miR-141-3p hsa-miR-142-3p hsa-miR-142-5p hsa-miR-143-5p hsa-miR-1468-3p hsa-miR-1470 hsa-miR-147a hsa-miR-149-3p hsa-miR-149-5p hsa-miR-150-5p hsa-miR-153-5p hsa-miR-155-5p hsa-miR-15a-5p hsa-miR-15b-5p hsa-miR-16-5p hsa-miR-17-3p hsa-miR-17-5p hsa-miR-181a-5p hsa-miR-181b-5p hsa-miR-181c-5p hsa-miR-181d-5p hsa-miR-1827 hsa-miR-185-5p hsa-miR-186-3p
hsa-miR-186-5p hsa-miR-188-3p hsa-miR-18a-3p hsa-miR-1909-3p hsa-miR-190a-5p hsa-miR-190b-5p hsa-miR-191-5p hsa-miR-1910-3p hsa-miR-1913 hsa-miR-1915-3p hsa-miR-192-3p hsa-miR-192-5p hsa-miR-193b-3p hsa-miR-193b-5p hsa-miR-195-5p hsa-miR-196a-3p hsa-miR-196a-5p hsa-miR-197-3p hsa-miR-1972 hsa-miR-198 hsa-miR-199a-3p hsa-miR-199b-3p hsa-miR-19a-3p hsa-miR-19b-3p hsa-miR-200a-3p
hsa-miR-203b-3p hsa-miR-203b-5p hsa-miR-204-5p hsa-miR-205-3p hsa-miR-20a-3p hsa-miR-20a-5p hsa-miR-20b-5p hsa-miR-21-5p hsa-miR-211-3p hsa-miR-211-5p hsa-miR-2113 hsa-miR-2115-3p hsa-miR-212-5p hsa-miR-214-5p hsa-miR-215-5p hsa-miR-216a-5p hsa-miR-216b-5p hsa-miR-218-5p hsa-miR-219b-3p hsa-miR-22-3p hsa-miR-222-5p hsa-miR-2392 hsa-miR-24-1-5p hsa-miR-24-2-5p hsa-miR-24-3p
hsa-miR-2467-3p hsa-miR-25-5p hsa-miR-26a-5p hsa-miR-26b-5p hsa-miR-2861 hsa-miR-29a-5p hsa-miR-302a-3p hsa-miR-302b-3p hsa-miR-302c-3p hsa-miR-302d-3p hsa-miR-302e hsa-miR-302f hsa-miR-3065-3p hsa-miR-30a-3p hsa-miR-30a-5p hsa-miR-30b-3p hsa-miR-30b-5p hsa-miR-30c-1-3p hsa-miR-30c-2-3p hsa-miR-30c-5p hsa-miR-30d-3p hsa-miR-30d-5p hsa-miR-30e-3p hsa-miR-30e-5p hsa-miR-3117-5p
hsa-miR-3120-3p hsa-miR-3122 hsa-miR-3123 hsa-miR-3129-5p hsa-miR-3133 hsa-miR-3135b hsa-miR-3136-5p hsa-miR-3140-5p hsa-miR-3145-3p hsa-miR-3148 hsa-miR-3151-5p hsa-miR-3160-3p hsa-miR-3160-5p hsa-miR-3161 hsa-miR-3163 hsa-miR-3165 hsa-miR-3166 hsa-miR-3170 hsa-miR-3173-3p hsa-miR-3177-5p hsa-miR-3180-5p hsa-miR-3187-3p hsa-miR-3187-5p hsa-miR-3188 hsa-miR-3189-5p
hsa-miR-3190-3p hsa-miR-3190-5p hsa-miR-3192-3p hsa-miR-32-3p hsa-miR-32-5p hsa-miR-323b-5p hsa-miR-324-3p hsa-miR-324-5p hsa-miR-328-3p hsa-miR-328-5p hsa-miR-329-3p hsa-miR-329-5p hsa-miR-330-3p hsa-miR-331-3p hsa-miR-335-5p hsa-miR-339-5p hsa-miR-340-3p hsa-miR-340-5p hsa-miR-342-3p hsa-miR-3605-5p hsa-miR-3609 hsa-miR-3612 hsa-miR-3614-5p hsa-miR-3616-3p hsa-miR-362-3p
hsa-miR-3620-3p hsa-miR-363-5p hsa-miR-3652 hsa-miR-3659 hsa-miR-365a-3p hsa-miR-365b-3p hsa-miR-3661 hsa-miR-3663-5p hsa-miR-3667-3p hsa-miR-367-5p hsa-miR-3671 hsa-miR-3672 hsa-miR-3675-5p hsa-miR-3677-5p hsa-miR-3680-3p hsa-miR-3680-5p hsa-miR-3689a-3p hsa-miR-3689a-5p hsa-miR-3689b-3p hsa-miR-3689b-5p hsa-miR-3689c hsa-miR-3689d hsa-miR-3689e hsa-miR-3689f hsa-miR-3690
hsa-miR-3692-3p hsa-miR-3714 hsa-miR-371b-5p hsa-miR-372-3p hsa-miR-373-3p hsa-miR-373-5p hsa-miR-378a-5p hsa-miR-381-3p hsa-miR-382-3p hsa-miR-383-3p hsa-miR-3908 hsa-miR-3913-5p hsa-miR-3919 hsa-miR-3920 hsa-miR-3926 hsa-miR-3929 hsa-miR-3934-5p hsa-miR-3936 hsa-miR-3942-5p hsa-miR-3944-5p hsa-miR-3977 hsa-miR-410-5p hsa-miR-411-5p hsa-miR-421 hsa-miR-423-3p
hsa-miR-424-3p hsa-miR-4252 hsa-miR-4260 hsa-miR-4262 hsa-miR-4267 hsa-miR-4280 hsa-miR-4284 hsa-miR-4300 hsa-miR-4306 hsa-miR-4311 hsa-miR-4327 hsa-miR-433-3p hsa-miR-4418 hsa-miR-4421 hsa-miR-4422 hsa-miR-4423-5p hsa-miR-4426 hsa-miR-4430 hsa-miR-4433a-3p hsa-miR-4433b-3p hsa-miR-4434 hsa-miR-4435 hsa-miR-4437 hsa-miR-4439 hsa-miR-4443
hsa-miR-4447 hsa-miR-4448 hsa-miR-4464 hsa-miR-4466 hsa-miR-4468 hsa-miR-4472 hsa-miR-4474-3p hsa-miR-4478 hsa-miR-4483 hsa-miR-4487 hsa-miR-4494 hsa-miR-4502 hsa-miR-450a-1-3p hsa-miR-450b-5p hsa-miR-4511 hsa-miR-4513 hsa-miR-4514 hsa-miR-4515 hsa-miR-4516 hsa-miR-451b hsa-miR-4520-3p hsa-miR-4524a-3p hsa-miR-4524b-3p hsa-miR-4525 hsa-miR-4531
hsa-miR-4535 hsa-miR-4537 hsa-miR-455-3p hsa-miR-4635 hsa-miR-4637 hsa-miR-4638-3p hsa-miR-4638-5p hsa-miR-4644 hsa-miR-4645-5p hsa-miR-4647 hsa-miR-4649-3p hsa-miR-4658 hsa-miR-4660 hsa-miR-4662b hsa-miR-4665-3p hsa-miR-4665-5p hsa-miR-4667-3p hsa-miR-4668-3p hsa-miR-4668-5p hsa-miR-4672 hsa-miR-4673 hsa-miR-4680-5p hsa-miR-4684-5p hsa-miR-4685-5p hsa-miR-4691-5p
hsa-miR-4692 hsa-miR-4695-3p hsa-miR-4695-5p hsa-miR-4698 hsa-miR-4699-3p hsa-miR-4699-5p hsa-miR-4701-5p hsa-miR-4703-3p hsa-miR-4703-5p hsa-miR-4707-5p hsa-miR-4709-5p hsa-miR-4712-3p hsa-miR-4716-5p hsa-miR-4722-5p hsa-miR-4723-5p hsa-miR-4724-5p hsa-miR-4726-3p hsa-miR-4728-5p hsa-miR-4733-5p hsa-miR-4739 hsa-miR-4740-5p hsa-miR-4746-3p hsa-miR-4747-5p hsa-miR-4748 hsa-miR-4755-3p
hsa-miR-4756-5p hsa-miR-4758-3p hsa-miR-4762-3p hsa-miR-4762-5p hsa-miR-4766-3p hsa-miR-4768-3p hsa-miR-4771 hsa-miR-4772-3p hsa-miR-4775 hsa-miR-4776-3p hsa-miR-4776-5p hsa-miR-4778-3p hsa-miR-4781-3p hsa-miR-4786-5p hsa-miR-4789-3p hsa-miR-4793-3p hsa-miR-4793-5p hsa-miR-4796-3p hsa-miR-4797-5p hsa-miR-4798-3p hsa-miR-4803 hsa-miR-484 hsa-miR-485-5p hsa-miR-486-3p hsa-miR-488-3p
hsa-miR-491-5p hsa-miR-492 hsa-miR-493-5p hsa-miR-494-3p hsa-miR-494-5p hsa-miR-499a-3p hsa-miR-499b-3p hsa-miR-499b-5p hsa-miR-5001-3p hsa-miR-5004-3p hsa-miR-5004-5p hsa-miR-5007-5p hsa-miR-500a-3p hsa-miR-500b-3p hsa-miR-501-5p hsa-miR-5010-3p hsa-miR-5010-5p hsa-miR-504-3p hsa-miR-505-3p hsa-miR-507 hsa-miR-508-5p hsa-miR-5088-5p hsa-miR-509-3-5p hsa-miR-509-5p hsa-miR-510-3p
hsa-miR-511-3p hsa-miR-511-5p hsa-miR-513a-5p hsa-miR-5186 hsa-miR-5189-3p hsa-miR-5189-5p hsa-miR-518a-5p hsa-miR-5192 hsa-miR-5193 hsa-miR-5196-3p hsa-miR-5196-5p hsa-miR-519d-3p hsa-miR-520a-3p hsa-miR-520a-5p hsa-miR-520b-3p hsa-miR-520c-3p hsa-miR-520d-3p hsa-miR-520e-3p hsa-miR-520f-3p hsa-miR-520g-3p hsa-miR-520h hsa-miR-525-5p hsa-miR-526b-3p hsa-miR-527 hsa-miR-541-5p
hsa-miR-542-3p hsa-miR-544a hsa-miR-548ag hsa-miR-548ah-5p hsa-miR-548ai hsa-miR-548aj-5p hsa-miR-548an hsa-miR-548at-5p hsa-miR-548av-3p hsa-miR-548aw hsa-miR-548ba hsa-miR-548c-3p hsa-miR-548f-5p hsa-miR-548g-3p hsa-miR-548g-5p hsa-miR-548s hsa-miR-548v hsa-miR-548x-5p hsa-miR-551b-5p hsa-miR-552-3p hsa-miR-557 hsa-miR-558 hsa-miR-5584-5p hsa-miR-5587-3p hsa-miR-5587-5p
hsa-miR-5590-3p hsa-miR-5591-5p hsa-miR-561-3p hsa-miR-5680 hsa-miR-5683 hsa-miR-5691 hsa-miR-5692a hsa-miR-5693 hsa-miR-5698 hsa-miR-5699-3p hsa-miR-5699-5p hsa-miR-570-5p hsa-miR-5703 hsa-miR-574-5p hsa-miR-583 hsa-miR-588 hsa-miR-590-3p hsa-miR-593-3p hsa-miR-595 hsa-miR-598-5p hsa-miR-599 hsa-miR-605-5p hsa-miR-606 hsa-miR-607 hsa-miR-6071
hsa-miR-6079 hsa-miR-610 hsa-miR-612 hsa-miR-6131 hsa-miR-6132 hsa-miR-6134 hsa-miR-615-3p hsa-miR-616-5p hsa-miR-6165 hsa-miR-619-5p hsa-miR-622 hsa-miR-625-3p hsa-miR-625-5p hsa-miR-631 hsa-miR-633 hsa-miR-634 hsa-miR-636 hsa-miR-642a-5p hsa-miR-645 hsa-miR-646 hsa-miR-6499-3p hsa-miR-650 hsa-miR-6501-3p hsa-miR-6501-5p hsa-miR-6502-5p
hsa-miR-6505-3p hsa-miR-6511a-5p hsa-miR-6511b-5p hsa-miR-6512-3p hsa-miR-6513-5p hsa-miR-6515-5p hsa-miR-6516-5p hsa-miR-652-3p hsa-miR-658 hsa-miR-660-3p hsa-miR-661 hsa-miR-662 hsa-miR-665 hsa-miR-671-3p hsa-miR-6718-5p hsa-miR-6720-5p hsa-miR-6722-3p hsa-miR-6726-5p hsa-miR-6730-5p hsa-miR-6731-5p hsa-miR-6732-3p hsa-miR-6734-3p hsa-miR-6736-3p hsa-miR-6740-5p hsa-miR-6741-3p
hsa-miR-6742-5p hsa-miR-6745 hsa-miR-6748-3p hsa-miR-6748-5p hsa-miR-675-5p hsa-miR-6751-5p hsa-miR-6752-3p hsa-miR-6752-5p hsa-miR-6756-5p hsa-miR-6758-5p hsa-miR-6760-5p hsa-miR-6763-3p hsa-miR-6764-5p hsa-miR-6766-5p hsa-miR-6767-3p hsa-miR-6768-5p hsa-miR-6769a-5p hsa-miR-6769b-5p hsa-miR-6771-3p hsa-miR-6778-3p hsa-miR-6779-5p hsa-miR-6780a-5p hsa-miR-6784-3p hsa-miR-6785-5p hsa-miR-6787-3p
hsa-miR-6788-3p hsa-miR-6788-5p hsa-miR-6790-3p hsa-miR-6790-5p hsa-miR-6791-3p hsa-miR-6792-3p hsa-miR-6793-3p hsa-miR-6795-5p hsa-miR-6796-5p hsa-miR-6797-5p hsa-miR-6799-5p hsa-miR-6801-3p hsa-miR-6802-5p hsa-miR-6803-5p hsa-miR-6805-3p hsa-miR-6807-5p hsa-miR-6808-5p hsa-miR-6810-3p hsa-miR-6811-3p hsa-miR-6811-5p hsa-miR-6815-5p hsa-miR-6818-3p hsa-miR-6818-5p hsa-miR-6821-3p hsa-miR-6825-5p
hsa-miR-6827-3p hsa-miR-6828-3p hsa-miR-6829-3p hsa-miR-6833-5p hsa-miR-6835-3p hsa-miR-6835-5p hsa-miR-6836-3p hsa-miR-6836-5p hsa-miR-6837-5p hsa-miR-6840-3p hsa-miR-6842-5p hsa-miR-6849-3p hsa-miR-6851-5p hsa-miR-6855-3p hsa-miR-6855-5p hsa-miR-6856-5p hsa-miR-6857-3p hsa-miR-6860 hsa-miR-6862-3p hsa-miR-6864-3p hsa-miR-6865-3p hsa-miR-6865-5p hsa-miR-6867-5p hsa-miR-6870-3p hsa-miR-6870-5p
hsa-miR-6875-3p hsa-miR-6879-3p hsa-miR-6880-5p hsa-miR-6882-3p hsa-miR-6883-5p hsa-miR-6884-3p hsa-miR-6884-5p hsa-miR-6885-3p hsa-miR-6885-5p hsa-miR-6887-5p hsa-miR-6890-3p hsa-miR-6890-5p hsa-miR-6891-5p hsa-miR-6893-5p hsa-miR-6894-5p hsa-miR-6895-3p hsa-miR-7-5p hsa-miR-7106-5p hsa-miR-7107-5p hsa-miR-7108-5p hsa-miR-7109-5p hsa-miR-711 hsa-miR-7110-5p hsa-miR-7111-5p hsa-miR-7113-5p
hsa-miR-7114-5p hsa-miR-7154-3p hsa-miR-7158-3p hsa-miR-7158-5p hsa-miR-7160-5p hsa-miR-744-3p hsa-miR-744-5p hsa-miR-766-3p hsa-miR-766-5p hsa-miR-769-5p hsa-miR-7702 hsa-miR-7703 hsa-miR-7705 hsa-miR-7845-5p hsa-miR-7847-3p hsa-miR-7853-5p hsa-miR-7855-5p hsa-miR-7977 hsa-miR-8055 hsa-miR-8057 hsa-miR-8063 hsa-miR-8078 hsa-miR-8085 hsa-miR-8485 hsa-miR-873-5p
hsa-miR-874-3p hsa-miR-877-3p hsa-miR-887-5p hsa-miR-9-3p hsa-miR-9-5p hsa-miR-920 hsa-miR-924 hsa-miR-92a-3p hsa-miR-92b-3p hsa-miR-92b-5p hsa-miR-93-5p hsa-miR-936 hsa-miR-939-3p hsa-miR-940 hsa-miR-944 hsa-miR-95-5p
